# Natural killer cell, Spleen, Undefined

Organism: Mus musculus
Source: CellMarker 2.0
Tissue: Spleen
Condition: Undefined

Marker genes (3):
- Klrd1 (killer cell lectin-like receptor, subfamily D, member 1): reported as CD94; experiment (PMID 34868026)
- Il2rb (interleukin 2 receptor, beta chain): reported as CD122; experiment (PMID 34868026)
- Klrk1 (killer cell lectin-like receptor subfamily K, member 1): experiment (PMID 34868026)

Cell Ontology: CL:0000623
Papers: Type 1 Innate Lymphoid Cells Limit the Antitumoral Immune Response. Frontiers in immunology 2021 (PMID 34868026)
